sinoatrial node cell development
Gallus gallus, Gene Ontology annotations

The process whose specific outcome is the progression of a sinoatrial (SA) node cell over time, from its formation to the mature state. SA node cells are pacemaker cells that are found in the sinoatrial node.

Identifier: GO:0060931
Synonyms: SA node cell development; SAN cell development
Parent terms: is a cardiac pacemaker cell development; part of sinoatrial node cell differentiation
Aspect: biological process
Evidence codes: IEA electronic annotation

Genes annotated directly (3):
- TBX18 (T-box transcription factor 18): involved in, IEA
- ISL1 (ISL LIM homeobox 1): involved in, IEA
- TBX3 (T-box transcription factor 3): involved in, IEA
